Gene set: GOBP_MIDBRAIN_DEVELOPMENT
Species: Homo sapiens
Database: MSigDB 2026.2.Hs, GO biological process
Description: midbrain development
Exact source: GO:0030901

Members (75):
- ACTB (actin beta)
- ATP5PB (ATP synthase peripheral stalk-membrane subunit b)
- ATP5PF (ATP synthase peripheral stalk subunit F6)
- BASP1 (brain abundant membrane attached signal protein 1)
- CALM1 (calmodulin 1)
- CALM2 (calmodulin 2)
- CALM3 (calmodulin 3)
- CASP5 (caspase 5)
- CCDC14 (coiled-coil domain containing 14)
- CDC42 (cell division cycle 42)
- CKB (creatine kinase B)
- CMA1 (chymase 1)
- CNP (2',3'-cyclic nucleotide 3' phosphodiesterase)
- COX6B1 (cytochrome c oxidase subunit 6B1)
- CSNK1D (casein kinase 1 delta)
- CTNNB1 (catenin beta 1)
- DKK1 (dickkopf Wnt signaling pathway inhibitor 1)
- DYNLL1 (dynein light chain LC8-type 1)
- FGF9 (fibroblast growth factor 9)
- FGFR2 (fibroblast growth factor receptor 2)
- FOXB1 (forkhead box B1)
- FZD1 (frizzled class receptor 1)
- FZD3 (frizzled class receptor 3)
- FZD6 (frizzled class receptor 6)
- G6PD (glucose-6-phosphate dehydrogenase)
- GLUD1 (glutamate dehydrogenase 1)
- GNB4 (G protein subunit beta 4)
- H2BC12L (H2B clustered histone 12 like)
- HSPA5 (heat shock protein family A (Hsp70) member 5)
- INA (internexin neuronal intermediate filament protein alpha)
- KDM2B (lysine demethylase 2B)
- KDM7A (lysine demethylase 7A)
- LDHA (lactate dehydrogenase A)
- LMX1A (LIM homeobox transcription factor 1 alpha)
- LRP6 (LDL receptor related protein 6)
- MAG (myelin associated glycoprotein)
- MAOB (monoamine oxidase B)
- MAPKAP1 (MAPK associated protein 1)
- NDRG2 (NDRG family member 2)
- NDUFS3 (NADH:ubiquinone oxidoreductase core subunit S3)
- NR4A2 (nuclear receptor subfamily 4 group A member 2)
- OTX1 (orthodenticle homeobox 1)
- OTX2 (orthodenticle homeobox 2)
- PADI2 (peptidyl arginine deiminase 2)
- PITX3 (paired like homeodomain 3)
- PLP1 (proteolipid protein 1)
- POTEE (POTE ankyrin domain family member E)
- RAC1 (Rac family small GTPase 1)
- RAD1 (RAD1 checkpoint DNA exonuclease)
- RHOA (ras homolog family member A)
- RYK (receptor like tyrosine kinase)
- S100A1 (S100 calcium binding protein A1)
- SEC16A (SEC16 homolog A, endoplasmic reticulum export factor)
- SFRP1 (secreted frizzled related protein 1)
- SFRP2 (secreted frizzled related protein 2)
- SHH (sonic hedgehog signaling molecule)
- SIRT2 (sirtuin 2)
- SUDS3 (SIN3A corepressor complex component SDS3)
- SYNGR3 (synaptogyrin 3)
- SYPL2 (synaptophysin like 2)
- TAF1 (TATA-box binding protein associated factor 1)
- TTBK1 (tau tubulin kinase 1)
- UQCRQ (ubiquinol-cytochrome c reductase complex III subunit VII)
- WLS (Wnt ligand secretion mediator)
- WNT1 (Wnt family member 1)
- WNT2 (Wnt family member 2)
- WNT3 (Wnt family member 3)
- WNT3A (Wnt family member 3A)
- WNT5A (Wnt family member 5A)
- WNT9B (Wnt family member 9B)
- YWHAE (tyrosine 3-monooxygenase/tryptophan 5-monooxygenase activation protein epsilon)
- YWHAH (tyrosine 3-monooxygenase/tryptophan 5-monooxygenase activation protein eta)
- YWHAQ (tyrosine 3-monooxygenase/tryptophan 5-monooxygenase activation protein theta)
- ZNF148 (zinc finger protein 148)
- ZNF430 (zinc finger protein 430)
